Organism: Homo sapiens
Source: Harmonizome dataset Pathway Commons Protein-Protein Interactions
Set type: interacting protein
Association: protein-protein associations from low-throughput or high-throughput protein-protein interaction data
Measurement: association by data aggregation

Genes (1):
BAIAP2

Gene set: ESPN
espin. This gene encodes a multifunctional actin-bundling protein. It plays a major role in regulating the organization, dimensions, dynamics, and signaling capacities of the actin filament-rich, microvillus-type specializations that mediate sensory transduction in various mechanosensory and chemosensory cells. Mutations in this gene are associated with autosomal recessive neurosensory deafness, and autosomal dominant sensorineural deafness without vestibular involvement. [provided by RefSeq, Nov 2009] (NCBI Entrez Gene Database, 83715)
Link: http://www.ncbi.nlm.nih.gov/gene/83715
